Signature: Breast_Creighton07_30genes_ERnegHormoneIndependent_down
Species: Homo sapiens
Database: GeneSigDB
Description: Table 2: Genes associated with hormone independence in breast cancer share significant overlap with genes associated with hormone independence in prostate cancer.Genes with diminished mRNA levels in common signature of hormone independence (Figure 2)
Tissue: Breast
Study organism: Human
Platform: affy_U133Plus2
Source paper: PMID 17598908, Table21

Genes (30):
- PGR (progesterone receptor)
- HOOK1 (hook microtubule tethering protein 1)
- ERBB3 (erb-b2 receptor tyrosine kinase 3)
- RHOB (ras homolog family member B)
- SLC39A6 (solute carrier family 39 member 6)
- SLC1A4 (solute carrier family 1 member 4)
- CIRBP (cold inducible RNA binding protein)
- TOB1 (transducer of ERBB2, 1)
- POLI (DNA polymerase iota)
- XBP1 (X-box binding protein 1)
- FOXA1 (forkhead box A1)
- HSD17B7 (hydroxysteroid 17-beta dehydrogenase 7)
- COQ7 (coenzyme Q7, hydroxylase)
- CISH (cytokine inducible SH2 containing protein)
- KATNIP (katanin interacting protein)
- ZNF91 (zinc finger protein 91)
- H2BC21 (H2B clustered histone 21)
- TJP3 (tight junction protein 3)
- NPDC1 (neural proliferation, differentiation and control 1)
- AR (androgen receptor)
- FXYD3 (FXYD domain containing ion transport regulator 3)
- CPE (carboxypeptidase E)
- DDR1 (discoidin domain receptor tyrosine kinase 1)
- MYO5C (myosin VC)
- GOLGB1 (golgin B1)
- TSPAN13 (tetraspanin 13)
- ARSD (arylsulfatase D)
- ICA1 (islet cell autoantigen 1)
- GLUD1 (glutamate dehydrogenase 1)
- GSE1 (Gse1 coiled-coil protein)
